# hereditary spastic paraplegia 10

Organism: Homo sapiens
Source: Rat Genome Database disease ontology annotations
Evidence codes: EXP inferred from experiment; IAGP association of genotype and phenotype; ISO sequence orthology

A hereditary spastic paraplegia that has material basis in mutation in the KIF5A gene on chromosome 12q13.

Genes annotated directly (1):
- KIF5A (kinesin family member 5A): EXP from CTD; IAGP from ClinVar; IAGP from OMIM; 18 more

Identifier: DOID:0110763
Synonyms: autosomal dominant spastic paraplegia 10; autosomal dominant spastic paraplegia type 10; spastic paraplegia 10 with or without peripheral neuropathy; SPG10
Parent terms: is a autosomal dominant disease; is a hereditary spastic paraplegia
